hair cycle process
Macaca mulatta, Gene Ontology annotations

A multicellular organismal process involved in the cyclical phases of growth (anagen), regression (catagen), quiescence (telogen), and shedding (exogen) in the life of a hair; one of the collection or mass of filaments growing from the skin of an animal, and forming a covering for a part of the head or for any part or the whole of the body.

Identifier: GO:0022405
Parent terms: is a molting cycle process; part of hair cycle
Child terms with annotated genes: hair follicle development (20); hair follicle morphogenesis (11); hair follicle maturation (1)
Aspect: biological process
Evidence codes: IEA electronic annotation

Genes annotated directly (2):
- CDH3 (cadherin 3): involved in, IEA
- SOX18 (SRY-box transcription factor 18): involved in, IEA

Further genes annotated to more specific terms (19):
- APCDD1 (APC down-regulated 1)
- LOC694289
- SOX9 (SRY-box transcription factor 9)
- LOC717517 (group 10 secretory phospholipase A2)
- INHBA (inhibin subunit beta A)
- A0A5F8AGU9
- WNT10A (Wnt family member 10A)
- KRT25 (keratin 25)
- HDAC1 (histone deacetylase 1)
- ALX4 (ALX homeobox 4)
- FZD3 (frizzled class receptor 3)
- KRT71 (keratin 71)
- KRT27 (keratin 27)
- TGFB2 (transforming growth factor beta 2)
- BCL2 (BCL2 apoptosis regulator)
- RHBDF2 (rhomboid 5 homolog 2)
- DLX3 (distal-less homeobox 3)
- DSC1 (desmocollin 1)
- KRT28 (keratin 28)
